Transcription factor: ATF1 (activating transcription factor 1)
Species: Homo sapiens
Database: ChEA3 tissue library, circulatory
Content: genes co-expressed with the factor in samples of this tissue

Co-expressed genes (300):
NKAPD1, UFM1, TSLIG2, TMEM38B, SMIM19, PYROXD1, RSRC1, CDC37L1, ACTR6, CAB39, COQ10B, ARID5B, CIART, TENT4B, ZC2HC1A, CARMIL1, KLHL28, NXT2, DCUN1D1, SAYSD1, SDE2, HDIP1, VCPKMT, SLC41A2, PIGX,
BROX, SLU7, PPP1R2, SAXO6, ARL14EP, UTP23, ZBTB6, SNRNP48, PPIL3, RNFT1, ZNG1E, AP3S1, ZNF829, CARNMT1, PRXL2C, FAM204A, TMBIM4, ZNF567, PSMD12, RAMAC, TCF7L2, RAB42, TNFAIP8, NADK2, ZNF432,
SNRNP27, ZNF230, BTF3L4, SUMO4, THG1L, CMB9-22P13.1, ABI1, ZCCHC7, SDCCAG8, GOLIM4, AP1AR, TNIP3, GCNT4, TMEM167B, NKAP, ATP6V0D2, DRC9, PNPLA8, CFAP300, C2orf69, RLIG1, GNPDA2, KIF3A, EAPP, RBM25,
LZTFL1, CSNK1G3, FBXO33, LAMTOR3, ACBD3, CD3G, TINCR, KLHDC1, IFRD1, MIA2, TRMT5, FAM177A1, BMI1, SMIM15, METTL14, NEK1, SEC22B, NSRP1, MSR1, DNAJC25, YTHDC1, SLC16A4, IFT80, MTND2P12, RSPH3,
MIMS1, RAB22A, CFAP263, CFAP68, FAM161B, WTAP, FRMPD1, DUSP10, MEIS1, YIPF6, CREG1, TNFSF14, CCDC170, DR1, CFAP97, SASS6, VIL1, PAQR8, GTPBP10, CEP20, DTD2, RAB9A, MOB4, TMX1, SLC5A5,
CRIPT, KLF4, TBC1D23, KDSR, CWC22, C2, AS3MT, PRPF39, ZHX1, SYT14, ZBED5, ZNF773, DENND2C, CPNE8, ANKRD13C, IRF2, FMO1, SOCS4, FNBP1P1, VAPA, GGNBP2, MTX3, CASP8, ANKDD1A, ING1,
EEA1, SGTB, NR3C1, DSEL, TPMT, UBE2D3, LIPH, METTL4, ELOVL4, CNOT4, ZNF396, SLC15A1, CACNA1A, NPAS3, RASGEF1B, CHGB, BAG4, CP, WDR43, SRARP, PRMT3, TTC19, SIX1, LCA5, ZNG1F,
MACC1, RAB11FIP2, FCRL2, SOCS2, C1orf52, NAALADL2, ANKRD49, SAR1A, RNF139, RP5-994D16.11, C16orf54, PPP1R15B, UBLCP1, TMEM41B, NEUROD1, MAK16, ACVR2A, RIT1, CGAS, PTP4A1, TMEM191C, CSGALNACT2, MYL10, RAP2C, CPLX4,
TMEM254, MAPK6, C5orf15, EIF5A2, CCDC91, LIN54, CEP83, NEK5, ZCCHC8, ENOX1, SLC25A53, CSTA, KLRK1, CADM1, STYX, FAM76B, PFDN4, KCTD9, MTPAP, TICAM2, FSAF1, ATAD1, PYGO1, WDR20, APOBEC3G,
CA6, RUFY2, GEMIN6, FIP1L1, IKZF5, FBXL17, DNAJC27, VAV1, RUNDC3A, PXYLP1, TMEM64, TMEM68, MTHFD2L, TTC33, ENOX2, GORAB, SGMS2, B3GALT1, TRMT11, RPS6KA6, GTPBP8, ZNF766, ZNF568, VDAC1P8, AP1S3,
ANKRD45, SLC30A7, CUL5, ANKRD42, UBE2L5, DCAF4L1, AC012454.4, ZNF578, ZNF284, NSUN6, SCYL3, ZNF268, CLEC3A, UTP6, ODR4, GPM6B, PPIL4, DZANK1, LRIF1, RSRC2, CRPPA, RP11-382D8.5, LCTL, MINAR2, KCNT1,
MR1, WBP4, OSBPL6, CEACAM8, SLITRK5, IFT38, TNFRSF9, FAM3C, CNNM2, RIC8B, GIPR, MOCS2, FKBP7, BCDIN3D, GCNT3, UBXN2A, METTL16, ZNF253, NLRP8, RGS16, ZSCAN4, TLR10, RYR3, SGMS1, DCP1A
